Set: MP:0001363 increased anxiety-related response
Species: Mus musculus
Database: Enrichr library MGI Mammalian Phenotype 2017
Set type: genes associated with a phenotype

Genes (132):
- Epm2aip1 (EPM2A interacting protein 1)
- Crhr2 (corticotropin releasing hormone receptor 2)
- Sv2c (synaptic vesicle glycoprotein 2c)
- Alk (anaplastic lymphoma kinase)
- Mdk (midkine)
- B4galt5 (UDP-Gal:betaGlcNAc beta 1,4-galactosyltransferase, polypeptide 5)
- Gtf2ird1 (general transcription factor II I repeat domain-containing 1)
- Adora1 (adenosine A1 receptor)
- Gria4 (glutamate receptor, ionotropic, AMPA4 (alpha 4))
- Dixdc1 (DIX domain containing 1)
- Slc12a5 (solute carrier family 12, member 5)
- Slc6a2 (solute carrier family 6 (neurotransmitter transporter, noradrenalin), member 2)
- Htr1a (5-hydroxytryptamine (serotonin) receptor 1A)
- Cer1 (cerberus 1, DAN family BMP antagonist)
- Ric8a (RIC8 guanine nucleotide exchange factor A)
- Kcnc2 (potassium voltage gated channel, Shaw-related subfamily, member 2)
- Nenf (neuron derived neurotrophic factor)
- Emc10 (ER membrane protein complex subunit 10)
- Npepps (aminopeptidase puromycin sensitive)
- Prkn (parkin RBR E3 ubiquitin protein ligase)
- Oprd1 (opioid receptor, delta 1)
- Gpr26 (G protein-coupled receptor 26)
- Fmr1 (fragile X messenger ribonucleoprotein 1)
- Kcnj11 (potassium inwardly rectifying channel, subfamily J, member 11)
- Slitrk1 (SLIT and NTRK-like family, member 1)
- Rnf103 (ring finger protein 103)
- Idua (iduronidase, alpha-L)
- Shank3 (SH3 and multiple ankyrin repeat domains 3)
- App (amyloid beta precursor protein)
- Atp1a1 (ATPase, Na+/K+ transporting, alpha 1 polypeptide)
- Ntan1 (N-terminal Asn amidase)
- Gabbr2 (gamma-aminobutyric acid type B receptor subunit 2)
- Npy (neuropeptide Y)
- Disc1 (disrupted in schizophrenia 1)
- Fkbp5 (FK506 binding protein 5)
- mt-Atp8 (ATP synthase 8, mitochondrial)
- Slc17a7 (solute carrier family 17 (sodium-dependent inorganic phosphate cotransporter), member 7)
- Gbx1 (gastrulation brain homeobox 1)
- Kif13a (kinesin family member 13A)
- Csf1r (colony stimulating factor 1 receptor)
- Thra (thyroid hormone receptor alpha)
- Tnc (tenascin C)
- Arhgef9 (CDC42 guanine nucleotide exchange factor 9)
- Plaur (plasminogen activator, urokinase receptor)
- Fosb (Fos B proto-oncogene, AP-1 transcription factor subunit)
- Lypd1 (Ly6/Plaur domain containing 1)
- Ids (iduronate 2-sulfatase)
- Slc18a2 (solute carrier family 18 (vesicular monoamine), member 2)
- Bdnf (brain derived neurotrophic factor)
- Shank2 (SH3 and multiple ankyrin repeat domains 2)
- Il6 (interleukin 6)
- Mc2r (melanocortin 2 receptor)
- Hsd17b4 (hydroxysteroid (17-beta) dehydrogenase 4)
- Map6 (microtubule-associated protein 6)
- Nrxn2 (neurexin II)
- Lrrn1 (leucine rich repeat protein 1, neuronal)
- Trhr (thyrotropin releasing hormone receptor)
- Atf7 (activating transcription factor 7)
- Akap11 (A kinase anchor protein 11)
- Mas1 (MAS1 proto-oncogene, G protein-coupled receptor)
- Gria1 (glutamate receptor, ionotropic, AMPA1 (alpha 1))
- Sstr2 (somatostatin receptor 2)
- Pitx3 (paired-like homeodomain transcription factor 3)
- Rai1 (retinoic acid induced 1)
- Dcdc2a (doublecortin domain containing 2a)
- Gabbr1 (gamma-aminobutyric acid type B receptor subunit 1)
- Nos3 (nitric oxide synthase 3, endothelial cell)
- Slitrk5 (SLIT and NTRK-like family, member 5)
- Fabp7 (fatty acid binding protein 7, brain)
- Gabrg2 (gamma-aminobutyric acid type A receptor, subunit gamma 2)
- Lgals1 (lectin, galactose binding, soluble 1)
- Tph2 (tryptophan hydroxylase 2)
- Comt (catechol-O-methyltransferase)
- Dao (D-amino acid oxidase)
- Shank1 (SH3 and multiple ankyrin repeat domains 1)
- Adora2a (adenosine A2a receptor)
- St3gal4 (ST3 beta-galactoside alpha-2,3-sialyltransferase 4)
- Cpeb3 (cytoplasmic polyadenylation element binding protein 3)
- INS
- Fev (FEV transcription factor, ETS family member)
- Naglu (alpha-N-acetylglucosaminidase (Sanfilippo disease IIIB))
- Snap25 (synaptosomal-associated protein 25)
- Fgfbp3 (fibroblast growth factor binding protein 3)
- Snord116 (small nucleolar RNA, C/D box 116 cluster)
- Hdc (histidine decarboxylase)
- Nos1 (nitric oxide synthase 1, neuronal)
- Cckbr (cholecystokinin B receptor)
- Apoe (apolipoprotein E)
- Sppl3 (signal peptide peptidase 3)
- Tmem43 (transmembrane protein 43)
- Gpr19 (G protein-coupled receptor 19)
- Grin3b (glutamate receptor, ionotropic, NMDA3B)
- Mecp2 (methyl CpG binding protein 2)
- Ehmt1 (euchromatic histone methyltransferase 1)
- Gabrd (gamma-aminobutyric acid (GABA) A receptor, subunit delta)
- Igf2bp1 (insulin-like growth factor 2 mRNA binding protein 1)
- Scn8a (sodium channel, voltage-gated, type VIII, alpha)
- Penk (preproenkephalin)
- Vamp7 (vesicle-associated membrane protein 7)
- Mapt (microtubule-associated protein tau)
- Hgsnat (heparan-alpha-glucosaminide N-acetyltransferase)
- Fshr (follicle stimulating hormone receptor)
- Arx (aristaless related homeobox)
- Cnr1 (cannabinoid receptor 1)
- Dlg4 (discs large MAGUK scaffold protein 4)
- Slc2a3 (solute carrier family 2 (facilitated glucose transporter), member 3)
- Gtf2i (general transcription factor II I)
- Grm8 (glutamate receptor, metabotropic 8)
- Lzts1 (leucine zipper, putative tumor suppressor 1)
- Trpm2 (transient receptor potential cation channel, subfamily M, member 2)
- Rgs2 (regulator of G-protein signaling 2)
- Crhbp (corticotropin releasing hormone binding protein)
- Vim (vimentin)
- Tnf (tumor necrosis factor)
- Nr1d2 (nuclear receptor subfamily 1, group D, member 2)
- Cadps2 (Ca2+-dependent activator protein for secretion 2)
- Kcnip3 (Kv channel interacting protein 3, calsenilin)
- Myo7a (myosin VIIA)
- Wfs1 (wolframin ER transmembrane glycoprotein)
- Chrna4 (cholinergic receptor, nicotinic, alpha polypeptide 4)
- Ulk2 (unc-51 like kinase 2)
- Csmd1 (CUB and Sushi multiple domains 1)
- Bbs4 (Bardet-Biedl syndrome 4)
- Atp1a2 (ATPase, Na+/K+ transporting, alpha 2 polypeptide)
- Crem (cAMP responsive element modulator)
- Npas4 (neuronal PAS domain protein 4)
- Esr2 (estrogen receptor 2 (beta))
- Htr4 (5 hydroxytryptamine (serotonin) receptor 4)
- Ddc (dopa decarboxylase)
- Als2 (alsin Rho guanine nucleotide exchange factor)
- Grn (granulin)
- Gjb6 (gap junction protein, beta 6)
